Phenotype: resistance to chemicals: normal (hemin)
Species: Saccharomyces cerevisiae S288C
Database: Saccharomyces Genome Database phenotype annotations
Parent terms: is a resistance to chemicals: normal

Genes whose perturbation gives this phenotype (1):
- DAP1 (Dap1p): null, classical genetics PMID:15713626
